Organism: Mus musculus
Source: miEAA, GO Annotations indirect mature

microRNAs (115):
mmu-let-7b-5p mmu-miR-1187 mmu-miR-1192 mmu-miR-1195 mmu-miR-122-5p mmu-miR-124-3p mmu-miR-128-3p mmu-miR-129-5p mmu-miR-130a-3p mmu-miR-130b-3p mmu-miR-136-5p mmu-miR-141-3p mmu-miR-145a-5p mmu-miR-148a-3p mmu-miR-148b-3p mmu-miR-149-5p mmu-miR-152-3p mmu-miR-15a-5p mmu-miR-17-5p mmu-miR-181a-5p mmu-miR-184-3p mmu-miR-185-5p mmu-miR-186-5p mmu-miR-188-3p mmu-miR-190a-5p
mmu-miR-1941-5p mmu-miR-195a-5p mmu-miR-1968-5p mmu-miR-199a-5p mmu-miR-19a-3p mmu-miR-19b-3p mmu-miR-200a-3p mmu-miR-201-5p mmu-miR-204-5p mmu-miR-211-5p mmu-miR-2136 mmu-miR-223-3p mmu-miR-23a-3p mmu-miR-23b-3p mmu-miR-24-3p mmu-miR-26a-5p mmu-miR-297a-5p mmu-miR-298-5p mmu-miR-29a-3p mmu-miR-29b-3p mmu-miR-29c-3p mmu-miR-301a-3p mmu-miR-301b-3p mmu-miR-3064-5p mmu-miR-3065-5p
mmu-miR-3085-3p mmu-miR-3089-5p mmu-miR-3090-3p mmu-miR-30e-5p mmu-miR-31-5p mmu-miR-3102-5p mmu-miR-3105-5p mmu-miR-324-3p mmu-miR-328-3p mmu-miR-329-3p mmu-miR-329-5p mmu-miR-335-3p mmu-miR-339-5p mmu-miR-340-5p mmu-miR-342-3p mmu-miR-343 mmu-miR-344d-3p mmu-miR-344e-3p mmu-miR-345-3p mmu-miR-3473a mmu-miR-3473c mmu-miR-34a-5p mmu-miR-34b-5p mmu-miR-3572-3p mmu-miR-362-3p
mmu-miR-362-5p mmu-miR-369-3p mmu-miR-374b-5p mmu-miR-377-3p mmu-miR-3970 mmu-miR-410-3p mmu-miR-425-5p mmu-miR-451a mmu-miR-466a-5p mmu-miR-466d-5p mmu-miR-466e-5p mmu-miR-466f-3p mmu-miR-466i-3p mmu-miR-466i-5p mmu-miR-466k mmu-miR-466l-5p mmu-miR-466n-5p mmu-miR-466p-5p mmu-miR-466q mmu-miR-467f mmu-miR-495-3p mmu-miR-541-5p mmu-miR-574-5p mmu-miR-592-5p mmu-miR-669c-3p
mmu-miR-669f-3p mmu-miR-669n mmu-miR-672-3p mmu-miR-673-5p mmu-miR-684 mmu-miR-686 mmu-miR-7013-3p mmu-miR-7214-5p mmu-miR-7234-5p mmu-miR-758-3p mmu-miR-7b-5p mmu-miR-874-3p mmu-miR-882 mmu-miR-9-5p mmu-miR-96-3p

microRNA set: amyloid-beta binding (GO:0001540)
